GO term: neutrophil differentiation
Species: Macaca mulatta
Database: Gene Ontology annotations
Description: The process in which a myeloid precursor cell acquires the specialized features of a neutrophil.
Identifier: GO:0030223
Synonyms: neutrophil cell differentiation; neutrophil granulocyte differentiation; neutrophil granulocytopoiesis
Parent terms: is a granulocyte differentiation
Aspect: biological process
Evidence codes: IEA electronic annotation

Genes annotated directly: involved in, IEA (4):
BAP1, JAGN1, LBR, LEF1
